Organism: Homo sapiens
Source: HGNC gene groups

Members (8):
COG1, COG2, COG3, COG4, COG5, COG6, COG7, COG8

Gene group: Components of oligomeric golgi complex (COG)
References: PMID:16020545.
Identifier: HGNC group 493
